# PD228225

Organism: Homo sapiens
Source: Probes & Drugs

Targets (6):
- KDM4E (lysine demethylase 4E): biochemical pActivity 4.65
- MAPT (microtubule associated protein tau): biochemical pActivity 4.55
- CYP2D6 (cytochrome P450 family 2 subfamily D member 6 (gene/pseudogene)): biochemical pActivity 4.65
- CYP1A2 (cytochrome P450 family 1 subfamily A member 2): biochemical pActivity 6.0
- FFP: biochemical pActivity 4.05
- CYP2C19 (cytochrome P450 family 2 subfamily C member 19): biochemical pActivity 5.05
